Gene set: Conjunctival Scar
Species: Homo sapiens
Database: Harmonizome dataset DisGeNET Gene-Disease Associations
Link: https://www.disgenet.org/browser/0/1/0/C0155164
Set type: disease
Association: gene-disease associations curated from genetic association studies
Measurement: genetic association by data aggregation from genome-wide association and other genetic association studies

Genes (12):
- CCN2 (cellular communication network factor 2)
- HLA-C (major histocompatibility complex, class I, C)
- IL4 (interleukin 4)
- KIR2DL2 (killer cell immunoglobulin like receptor, two Ig domains and long cytoplasmic tail 2)
- KIR2DL3 (killer cell immunoglobulin like receptor, two Ig domains and long cytoplasmic tail 3)
- KLRC2 (killer cell lectin like receptor C2)
- MRTFB (myocardin related transcription factor B)
- S100A7 (S100 calcium binding protein A7)
- SERPINH1 (serpin family H member 1)
- SPARC (secreted protein acidic and cysteine rich)
- TGFB1 (transforming growth factor beta 1)
- VEGFA (vascular endothelial growth factor A)
